Organism: Canis lupus familiaris
Source: Gene Ontology annotations
Aspect: molecular function
Evidence codes: IEA electronic annotation

Genes annotated directly (1):
- IL1RN (interleukin 1 receptor antagonist): enables, IEA

GO term: interleukin-1, type II receptor binding
Binding to a Type II interleukin-1 receptor.
Identifier: GO:0005151
Parent terms: is a interleukin-1 receptor binding
